# bent DNA binding

Organism: Mus musculus
Source: Gene Ontology annotations
Aspect: molecular function
Evidence codes: IBA biological aspect of ancestor; ISO sequence orthology

Binding to DNA in a bent conformation.

Genes annotated directly (3):
- Hmgb1 (high mobility group box 1): enables, ISO
- Pin4 (peptidyl-prolyl cis/trans isomerase, NIMA-interacting, 4 (parvulin)): enables, ISO
- Snapc3 (small nuclear RNA activating complex, polypeptide 3): enables, IBA

Identifier: GO:0003681
Parent terms: is a DNA binding
